# chloride transmembrane transport

Organism: Arabidopsis thaliana
Source: Gene Ontology annotations
Aspect: biological process
Evidence codes: IBA biological aspect of ancestor; IDA direct assay; IEA electronic annotation; IMP mutant phenotype

The process in which chloride is transported across a membrane.

Genes annotated directly (3):
- AT3G45700 (Major facilitator superfamily protein): acts upstream of or within, IDA PMID:26662602
- CLC-E (chloride channel E): involved in, IMP PMID:26904077; IBA
- CLC-F (chloride channel F): involved in, IBA

Genes annotated directly: involved in, IEA (9):
- AT2G45870 (Bestrophin-like protein)
- CLC-B (chloride channel B)
- AT3G45710 (Major facilitator superfamily protein)
- AT3G61320 (Bestrophin-like protein)
- CLC-A (chloride channel A)
- CCC1 (cation-chloride co-transporter 1)
- AT5G33280 (Voltage-gated chloride channel family protein)
- CLC-C (chloride channel C)
- CLC-D (chloride channel D)

Identifier: GO:1902476
Parent terms: is a chloride transport; is a monoatomic anion transmembrane transport
